GO term: regulation of arginine biosynthetic process
Species: Saccharomyces cerevisiae S288C
Database: Gene Ontology annotations
Description: Any process that modulates the frequency, rate or extent of arginine biosynthetic process.
Identifier: GO:1900079
Synonyms: regulation of arginine anabolism; regulation of arginine biosynthesis; regulation of arginine formation; regulation of arginine synthesis
Parent terms: is a regulation of small molecule metabolic process; is a regulation of amino acid biosynthetic process
Regulates: regulates L-arginine biosynthetic process
Child terms with annotated genes: positive regulation of arginine biosynthetic process (1)
Aspect: biological process
Evidence codes: IEA electronic annotation; IMP mutant phenotype

Genes annotated directly (3):
- ARG80 (Arg80p): involved in, IMP PMID:5434281; IEA
- ARG82 (inositol polyphosphate multikinase): involved in, IMP PMID:22992733
- MCM1 (transcription factor MCM1): involved in, IEA
